# thromboangiitis

Organism: Homo sapiens
Source: Harmonizome dataset GeneRIF Biological Term Annotations
Set type: biological term
Association: gene-biological term associations from literature-supported statements describing functions of genes
Measurement: association by literature curation

Genes (10):
CXCL1, CXCL8, EDN1, FLT1, ICAM1, MMP9, NOS3, SELE, TIMP1, VCAM1
